Phenotype: Abnormal skull base morphology
Species: Homo sapiens
Database: Human Phenotype Ontology gene annotations
Description: An abnormality of the base of the skull, which forms the floor of the cranial cavity and separates the brain from other facial structures. The skull base is made up of five bones: the ethmoid, sphenoid, occipital, paired frontal, and paired parietal bones, and is subdivided into 3 regions: the anterior, middle, and posterior cranial fossae. The petro-occipital fissure subdivides the middle cranial fossa into 1 central component and 2 lateral components.
Identifier: HP:0002693
Synonyms: Abnormality of cranial base; Abnormality of the skull base
Parent terms: is a Abnormal skull morphology
Child terms with annotated genes: Abnormal posterior cranial fossa morphology (248); Sclerosis of skull base (17); Thick skull base (3); Cleft in skull base (1); Jugular foramen stenosis (1)

Genes with this phenotype in their diseases (3):
- GNAS (GNAS complex locus): McCune-Albright syndrome (ORPHA:562, frequent)
- SIX2 (SIX homeobox 2): SIX2-related frontonasal dysplasia (ORPHA:488437, frequent)
- TBX15 (T-box transcription factor 15): Pelviscapular dysplasia (ORPHA:93333, very frequent)

Further genes annotated to more specific terms (266):
ABAT, ABCC9, ACADVL, ACP5, AFF3, AHDC1, ALDH18A1, ALDH7A1, ALG3, ALX4, AMER1, AMOTL1, ANKH, AP1S2, APC2, ARID1A, ARID1B, ARID2, ARMC9, ASXL1, ATP6V0A2, ATP6V1A, ATP6V1B2, ATP6V1E1, B3GALNT2,
B3GALT6, B4GALT1, B4GAT1, B9D1, B9D2, BANF1, BCOR, BLTP1, BORCS8, BRF1, BUB1, BUB1B, BUB3, C2CD3, CAMSAP1, CC2D2A, CCDC22, CDC42, CDH2, CDKN1C, CEP120, CEP290, CEP57, CHD7, CLP1,
CNOT3, COG1, COG8, COL1A1, COL1A2, COL4A1, CPLANE1, CPT2, CREBBP, CRPPA, CSF1R, CSPP1, CTU2, DAG1, DDX3X, DENND5A, DHCR7, DKK1, DLK1, DOK7, DPF2, DPH1, DPH2, DPH5, DPYSL5,
DYNC2H1, DYNC2I1, DYNC2I2, DYRK1A, EBF3, EBP, EDEM3, EIF4A2, EP300, ERCC5, ESCO2, EVC, EVC2, EXOC3L2, EXOSC8, FAR1, FBXL4, FBXO28, FDXR, FGF3, FGFR1, FGFR2, FKRP, FKTN, FLNA,
FLNB, FLVCR2, FOXC1, FTO, GDF6, GeneID:105259599, GJB2, GJB6, GLDN, GLI3, GPC3, GPC4, GTF3C3, GTPBP2, HRAS, HYLS1, IFT80, IGF2, IL6ST, INPP4A, KATNB1, KCNQ1, KCNQ1OT1, KDM2B, KIAA0586,
KIF21A, KIF5A, KIF7, KRAS, LARGE1, LBR, MAB21L1, MAGEL2, MAN2B1, MAP3K7, MAPKAPK5, MBD5, MDGA2, MEG3, MID1, MKS1, MRE11, MSX2, MTM1, MUSK, MYF5, MYOD1, NAV3, NDUFC2, NEK8,
NFU1, NOTCH2, NOTCH3, NPHP3, NRAS, NSD1, NUP88, OFD1, OPHN1, PACS2, PDGFRB, PGAP2, PHGDH, PI4K2A, PIEZO2, PIGN, PIGU, PITX1, PLCH1, PLG, PLPBP, PMM2, PMPCA, POGZ, POLR1A,
POLR2A, POLR3A, POMGNT1, POMGNT2, POMK, POMT1, POMT2, PPFIBP1, PPP1CB, PPP2R5C, PRX, PTBP1, PTDSS1, PTH1R, PUF60, RAB18, RAC1, RAPSN, RBMX, RCC1, RFT1, RNF113A, RNU12, RNU4-2, RNU5B-1,
RPGRIP1, RPGRIP1L, RPS6KC1, RTL1, RXYLT1, SEMA3E, SETBP1, SH2B1, SH3PXD2B, SIK3, SKOR2, SLC18A3, SLC31A1, SLC35A2, SLC4A2, SLC5A6, SLF2, SMARCA4, SMARCB1, SMARCC2, SMARCD1, SMARCE1, SMG9, SNORD118, SOX11,
SOX3, SOX4, SRPK3, SUFU, TAF8, TBC1D24, TBC1D32, TBCK, TCTN1, TCTN2, TCTN3, TGFB1, TIMMDC1, TMEM107, TMEM138, TMEM216, TMEM231, TMEM237, TMEM53, TMEM67, TNFRSF11A, TRIP13, TUBA1A, TUBB, TUBB2A,
TXNDC15, USP9X, VPS35L, VPS51, VRK1, VSX1, WASHC5, WDR35, WDR73, WDR81, YWHAZ, ZBTB20, ZEB2, ZIC1, ZIC4, ZSWIM6
